DUSP12
Homo sapiens, miEAA, miRTarBase mature

microRNAs (2):
hsa-let-7b-5p, hsa-miR-26b-5p
